telomerase RNA localization to Cajal body
Homo sapiens, Gene Ontology annotations

A process in which telomerase RNA (TERC) is transported to, or maintained in, a Cajal body.

Identifier: GO:0090671
Parent terms: is a RNA localization to Cajal body; is a telomerase RNA localization
Aspect: biological process
Evidence codes: HMP high-throughput mutant phenotype; IMP mutant phenotype

Genes annotated directly (7):
- NAF1 (nuclear assembly factor 1 ribonucleoprotein): acts upstream of or within, HMP (part of regulation of establishment of protein localization to telomere; part of positive regulation of telomere maintenance via telomerase; has input RNAcentral:URS00004A7003_9606; part of regulation of establishment of protein localization to telomere; part of positive regulation of telomere maintenance via telomerase) PMID:25467444
- NHP2 (NHP2 ribonucleoprotein): acts upstream of or within, HMP (part of regulation of establishment of protein localization to telomere; part of positive regulation of telomere maintenance via telomerase; has input RNAcentral:URS00004A7003_9606; part of regulation of establishment of protein localization to telomere; part of positive regulation of telomere maintenance via telomerase) PMID:25467444
- NOP10 (NOP10 ribonucleoprotein): acts upstream of or within, HMP (part of regulation of establishment of protein localization to telomere; part of positive regulation of telomere maintenance via telomerase; has input RNAcentral:URS00004416C5_9606; part of regulation of establishment of protein localization to telomere; part of positive regulation of telomere maintenance via telomerase) PMID:25467444
- RUVBL1 (RuvB like AAA ATPase 1): acts upstream of or within, HMP (part of regulation of establishment of protein localization to telomere; part of positive regulation of telomere maintenance via telomerase; has input RNAcentral:URS00004416C5_9606; part of regulation of establishment of protein localization to telomere; part of positive regulation of telomere maintenance via telomerase) PMID:25467444
- RUVBL2 (RuvB like AAA ATPase 2): acts upstream of or within, HMP (part of regulation of establishment of protein localization to telomere; part of positive regulation of telomere maintenance via telomerase; has input RNAcentral:URS00004A7003_9606; part of regulation of establishment of protein localization to telomere; part of positive regulation of telomere maintenance via telomerase) PMID:25467444
- SHQ1 (SHQ1, H/ACA ribonucleoprotein assembly factor): acts upstream of or within, HMP (part of regulation of establishment of protein localization to telomere; part of positive regulation of telomere maintenance via telomerase; has input RNAcentral:URS00004416C5_9606; part of regulation of establishment of protein localization to telomere; part of positive regulation of telomere maintenance via telomerase) PMID:25467444
- WRAP53 (WD repeat containing antisense to TP53): involved in, IMP (causally upstream of positive regulation of telomere maintenance via telomerase; has input RNAcentral:URS00004A7003_9606; causally upstream of positive regulation of telomere maintenance via telomerase; has input RNAcentral:URS00004416C5_9606) PMID:25467444
